# membrane curvature sensor activity

Organism: Bos taurus
Source: Gene Ontology annotations
Aspect: molecular function
Evidence codes: IEA electronic annotation

Preferential binding of proteins on curved membranes. The binding to curved membranes by insertion (aka wedging) to curved membranes is mediated by both the hydrophobic and hydrophilic faces of the helix of membrane curvature sensing (MCS) proteins.

Genes annotated directly (2):
- ICA1 (islet cell autoantigen 1): enables, IEA
- PICK1 (protein interacting with PRKCA 1): enables, IEA

Identifier: GO:0140090
Parent terms: is a molecular sensor activity
